# POU2F2 GM12878 HG19

Organism: Homo sapiens
Source: ChEA3, ENCODE ChIP-seq library
Content: genes bound by the factor in one ENCODE ChIP-seq experiment

Putative targets (1326):
HES6, CRYZL1, RGS14, SMIM26, SYS1, KIAA0753, REPS1, RBM14, ZC3HC1, DCUN1D5, TMEM170A, PFDN5, MDM4, HNRNPAB, ATP5F1E, RWDD4, RDH11, TNFRSF18, FAU, WFDC3, FAHD1, CASP10, BANK1, SNRPE, TNKS2,
U2AF1, RPL22L1, ABRAXAS2, FAM149B1, RPL24, BRD9, PMPCB, JMJD8, SNRNP200, FBXO28, NOL7, FBXW11, KRR1, CD22, POR, LACTB2, JRK, RPL41, ALKBH4, AFF1, PDLIM7, DIAPH3, HNRNPM, APBA3, SF3B5,
ATIC, FLYWCH1, E2F4, MED30, ARL8B, SOCS3, SPAG5-AS1, SAP18, GLO1, AKAP10, PDSS2, PALB2, BTD, PDCD7, JMJD4, UBA1, SPICE1, SAR1B, FOXRED2, CNOT7, ATP6V0B, NUP107, FAM110A, ZNF416, HSPA2,
COPS3, DNTTIP1, GSTCD, ZFAND5, SMAD5, ATAD2B, ATP5MK, SLC35B4, TMX4, SNRPB2, SLC52A2, TMEM203, RBM48, NUP54, ANAPC13, RLF, TOMM22, MARCHF7, VPS8, CCDC47, PIGT, ZBTB3, GNB1, NOC4L, SF3A3,
PPCS, SKA3, RAD50, ERLEC1, PPP1R16B, EIF3D, DDX21, PNN, SPAG8, H1-10-AS1, WDR70, NIF3L1, HSPE1, EIF2B1, MED11, ARF4, FBXO21, EXOC2, LEMD2, COIL, RBM4, DSTYK, HSP90AB1, USP39, IFI16,
FITM2, GLOD4, MAX, DHX15, JAG2, NLRP1, AHCYL1, TMPO, TANK, TOP3B, TRMT1L, RBM19, NOA1, RSBN1L, PTPN1, DNAJC24, RALGPS1, ETNK1, ALKBH3, ZCCHC4, CCDC126, ZNF346, PBK, CPEB3, POP5,
EIF3M, RNF216, MAGOHB, AQR, ISOC1, TIMM9, MGAT2, PEMT, ZNF107, KDM5C, GOLPH3, CCDC9, SMC4, G3BP1, ZNF549, PGAM1, KRTCAP2, NDUFS3, ZCCHC8, NSL1, USP8, VMP1, DDX46, PDE4A, AFG2B,
EIF3B, GADD45GIP1, VPS37A, NECAP2, XRCC2, SLC30A5, MRPL39, IBA57, FSIP1, ARPC1A, RPL39L, SLC25A33, COX18, RBM45, GNPTG, UQCRQ, ACBD3, RBM26-AS1, ZSCAN12, ZNF3, RNGTT, POLQ, STYXL1, NDUFAB1, PDS5A,
BBS10, TRNAU1AP, CUL2, EXOSC6, SP100, SUPT4H1, OIP5-AS1, DHX33, MIR611, ZNF264, AP2A2, MRPL44, ZNF417, SSU72, HM13, NR1H2, UBR2, ZNF354A, CALM1, SRGN, RPSA, TRMT1, TAF5, FNDC3A, RBM33,
SURF4, SLIRP, MRPL30, GAR1, KHDRBS1, ARPC3, AURKAIP1, SACK1D, DCDC1, DMWD, PTRH2, CHUK, PI4K2B, SDHC, LIN52, ABCB7, PCID2, USP24, PNISR, OIP5, GTPBP4, ZNF485, MRPS10, ATP5F1B, PHB2,
DMTF1, ZNF207, CUL3, MRPL49, TRA2A, PRKRIP1, HGS, KCTD5, RB1, ATG16L1, TAX1BP3, GINS4, SRFBP1, COMMD6, ATP2C1, CSPP1, VTRNA1-1, HASPIN, SAAL1, THUMPD3, MYBL2, NKAPP1, PRKAB2, SEC22B, INTS1,
CDK5RAP1, VPS18, GK5, CWF19L1, MDH2, COPG1, NDUFA7, FRA10AC1, ARPC1B, EAF2, NOCT, MRPS35, ZNF226, VPS72, IL6ST, MMACHC, RPL7A, HELB, NAA25, AMD1, MECR, ANAPC2, CORO1C, DNAJC25-GNG10, YRDC,
EMG1, SRP14, CUTA, OAZ1, TUBGCP6, ZNF586, SECISBP2, ZNF337, CCZ1, ESR2, SYAP1, COMMD1, YLPM1, PRPF3, TMEM208, ZBTB11, SLC38A10, SBNO2, WDPCP, HPCAL4, DRG2, SPNS1, ZNF764, SUMF1, HNRNPA1L2,
MRPL9, ESF1, MIR4519, HNRNPH2, SAT1, ZNF277, UBL5, H1-10, MED27, ETFRF1, GFER, COMMD9, NRBP1, SKIC8, RAB6A, MED4, IL2RG, MAP4K5, IARS1, RPL13, MBTPS2, CENPW, POLR2C, STRIP1, ZNF543,
NDUFA6, CHD2, PSPC1, HERPUD2, ORC1, YBX3, RFT1, TUSC2, RARS1, DDHD2, COQ8B, AGO1, WASHC4, GOSR2, CNOT4, ITPR1, TOMM70, FYCO1, SLC35E3, TAF13, ATP6V0A2, MAP4, EXOSC3, ZFPL1, PRDM4,
EID2, ACSF3, NDUFV1, COPB1, COA4, FBXW8, BDNF-AS, ELL3, ZNF442, CITED2, LTN1, ZNF785, EDC4, ZNF326, GEMIN2, RPS16, RBM8A, PSMA2, PSMD6, WRNIP1, POLDIP2, DUT, CHD6, TSG101, TMEM179B,
SNAI1, TAF2, RSPH1, ELF1, GATD1, ADPRS, PGM2, B3GAT3, SLFN11, DPH5, ZSWIM3, WASHC2C, MED28, ATP6V1G1, NDUFB7, ZNF816-ZNF321P, ACADSB, CHKA, CPSF1, ZNF621, SEC23IP, RPPH1, ABHD5, PPP3CB, SCARNA2,
THAP7-AS1, SPRYD4, PSMG3-AS1, DHDDS, SRF, KATNIP, SSNA1, KLF16, MAP3K14, ANAPC10, ZDHHC12, ALG5, KLF12, UBE4A, RIT1, INO80B-WBP1, MTERF4, CCDC28B, GNL3, SGSM3, DNAJA1, PIK3IP1, BRK1, DYNC2I2, ATOX1,
RBM14-RBM4, BAG4, SRP19, TMEM165, MOB3A, RWDD2A, VAMP4, CRLF3, GTSE1, DLX1, SNRPF, ZSCAN9, PTBP1, ZNF490, UBAC1, MRPL21, HPS1, MRM3, AFF4, CRBN, AKR1A1, GSTK1, PARG, ELOVL6, NFAT5,
RPL38, ZNF786, LMAN2L, OGFOD2, SLC25A3, KDM5B, PRPF19, GTPBP10, LRRC59, NDUFB6, MEF2B, GCLC, NDUFAF1, H2BC6, TPRKB, IFI6, NUBPL, SETX, XPO5, BRD3OS, STK4, MYO1E, NUFIP1, LRRC27, GAS5,
ARSG, DESI1, SPC25, CYB5B, THSD1P1, SLC25A5, DYNLT2B, GPX4, ITGAL, WASL, CDC50A, LONP2, MTF2, TCTA, SNAPIN, H3P6, FNIP1, ABT1, OTUD7B, FOS, METTL16, SEC13, CDKN1C, DEPDC1B, GOSR1,
GGA2, SLC25A19, FIBP, GLYCTK, NEK9, GDI2, WDR33, SNHG20, PLK1, GPX1, INTS10, EDC3, GNPAT, PDLIM5, TAB1, SQOR, WDFY1, HSPE1-MOB4, MARCHF8, CYB5R4, BRMS1, VWA8, DIDO1, ZNF816, CDC37L1,
POLR2M, RFWD3, HSD17B7P2, LRCH3, FBXO46, ISG15, GRPEL2, IGHMBP2, CTR9, TM2D3, ZNF92, ZNF701, YTHDC1, DNTTIP2, GRWD1, MND1, UBXN1, TLE3, NUCLEOLIN, SHC1, HERC5, MEOX1, COPS9, IPO11, TRMT2A,
PAFAH2, POMT1, KRI1, CLTA, USP21, IDH3B, TM7SF2, MED17, ECD, RPS21, PRC1, EEF1AKMT2, MAP1LC3B, ATP6V1C1, SNX3, AKAP9, ACBD5, MIR155, ZNF331, FDX2, LY9, CAT, TXNDC17, RPS15A, IFT56,
ACAD9, ZNF846, HMGCS1, TIMMDC1, PIK3R6, NOL12, KLHL20, E4F1, SH3GL1, HNF1B, BANF1, NPLOC4, WDR24, SNX14, HPDL, SNHG11, CLEC2D, KCNN3, CCDC43, EXOSC7, PNRC1, DELE1, METTL15, RNF185, HIGD2B,
BUD13, RPS20, UBR1, TOR1A, RNF123, ARF1, PACC1, MAK16, ACTN4, TTC17, KIF18A, ULK3, CYB561D2, ZNF671, METTL2A, PPHLN1, TBC1D31, CCDC7, HAUS5, DRAM1, PPCDC, COG2, MRPS2, BUB1B, XRCC5,
NDUFA12, ELAC2, STX16-NPEPL1, FAM43A, SCD, VPS37C, CNP, GFM1, EFCAB7, IPPK, CD55, ZNF692, RGPD5, G2E3, RPAIN, CLTB, ANKRD39, TYW3, UBALD1, NOM1, INO80B, LUC7L3, PLEKHM3, TESPA1, AKAP8L,
TRIB1, NDOR1, SCNM1, RPS29, ERI1, LRRC14, RSRC1, MRPL47, CGAS, ANKFY1, COPS7B, ZNF500, FBXO34, ERI2, ZBTB17, TSLIG3C, CHCHD7, STOML2, HSD17B10, RHOB, MED18, RELT, LZTFL1, PGS1, WDR53,
TMEM87A, MORC2-AS1, TBC1D19, ZNF397, BCL2L13, INTS5, HMGXB3, MRPS31, NECAP1, DBNL, COMMD4, TSPYL2, MRPL17, RANBP10, SMARCAL1, SNRPD1, GALK2, RILPL2, TMEM18, NDUFA10, MRPS34, LLGL2, FBXW2, RAF1, ADNP2,
CR1, UPF1, TUBGCP5, UBE2J1, UBE2W, MYSM1, PSMD4, COMTD1, CHCHD1, PSMD7, SEC14L1, KHDC4, RCE1, CDK4, DDX47, FADD, ZNF837, SYCE2, PAK4, UCKL1, SH3BGR, DNAJC11, GUSB, TSEN54, EXD2,
DUS1L, BECN1, CCT4, RNF11, UBE2A, KARS1, KANSL3, GHRL, BIRC5, ZNHIT2, CENPK, COG3, SAMSN1, CXCR3, TUBD1, CDK5RAP3, RMND1, GTF2H2C_2, RACK1, TXNIP, RRP8, DDX19B, BTF3, PUM3, ZNF773,
ALG2, BCAS2, SASS6, TNFSF9, KIF15, HAUS6, EMC1, MRPS14, ANKRD44, GLI4, RGS2, KDM3A, CCDC137, SMAD4, MEF2A, CCDC88A, MRTO4, KBTBD6, WDR7, SSR1, METTL4, ATP5MC3, ANGEL1, SOCS4, ITGB7,
POLR1F, DHODH, TLR10, SMG8, SH3GL3, MFN1, RAB3GAP2, CMTR1, MIR3615, SLC60A2, ATP6V0E1, DPH1, TTC31, ZNF252P, ZSCAN21, ATR, NUP58, DCAF16, TMEM131, TTF1, HMOX1, EIF4A3, HCAR3, GTF2H2C, GPALPP1,
DEF6, PSMA4, GUSBP1, TINF2, TM7SF3, ATAD5, FBXL6, AARS2, TSC1, MID1IP1, ZCRB1, CARD16, ARFGEF2, ZNF564, ATL2, YIPF2, SLC25A36, DLST, ZNF875, ATP6V1H, QTRT1, LARS2, LSM1, DNAJC25, TTC1,
ZNF689, C1QBP, ZNF276, N4BP2, TMEM35B, IRF1, RPS17, WDR31, NUF2, RPUSD2, SCYL3, ERCC2, ZNF468, TRAIP, TMEM59, ANAPC11, MIR3178, MCAT, UBOX5, RPL26, SYNRG, BUB3, TK1, RANBP6, ZNF23,
MRPL55, ACAD10, CGGBP1, NPRL3, TRAPPC5, SPATA4, PMS2P5, SLC35A1, OGT, PYGO2, TCIRG1, RBM15B, CLCN7, DPP3, DCP1A, CDR2, MYLIP, H3-3A, TIPARP, PRPF4, SIKE1, POLR1C, PEX14, SMYD4, UBE2V2,
ZNF136, ITSN2, SMG5, CSTF3, CEP192, ARHGAP30, SLC1A5, SNHG5, MIR4453, HAGH, PABPC4, SLAMF7, NCOA3, SAFB2, EEF2, FAN1, LEMD3, BLCAP, SECISBP2L, FRMD8, MRPS17, AKAP17A, MKRN2, WASHC2A, SLC25A12,
MITD1, POLR2J3, METTL18, KLHDC4, RNASEH2A, TAMM41, GPR183, ZNF780B, ZNF408, RGPD8, MTHFD2L, COX11, ARV1, DPH3, ZNF622, PRAME, CWC25, H2AC11, ERF, TIMM23, THAP6, DUSP11, UBE2G2, SF1, ATG4B,
LRRFIP2, UBA2, LOH12CR2, ALKBH1, DCXR, DDIT3, SEPTIN11, IFT38, ZNF174, PPTC7, ZNF767P, LYPLAL1, GNAI3, ZFYVE27, MCRIP2, STXBP2, APOBEC3C, TIMM10, KLHL18, RRP1, XRCC3, TMEM128, NCOR1, RBM25, UQCRC1,
TFIP11, MAGOH, DSCC1, PAAF1, RPL18, VCPKMT, SURF6, ERCC4, COX16, ZNF511, MZT1, CFP, OPA1, ACER3, PDCL3, STEAP1, NARS1, MED25, SLC25A15, ABCA17P, XTBD1, NOB1, PARP1, RNF10, TESC,
ACTL6A, KIAA1143, RLIM, HIF1AN, NPAT, STX18, XBP1, TRAPPC12, COQ5, TTC4, DYNLT2, H2BC18, PIGG, TATDN3, ATF7IP, MIR320A, SLC25A16, DGKE, SPRY4, PEX3, RNF114, USP36, OSTC, FASTKD4, MIR3917,
FA2H, DHRS12, VPS33A, LIN7C, CHSY1, SEPHS2, RIPK2, WASHC5, INTS12, TUBA4A, VASP, MAPK6, GBF1, SPG7, AGO3, COMT, SFPQ, BLNK, FAF2, CDC42SE2, SAMM50, TEFM, RABGGTA, DCP1B, RBBP6,
JPX, ADH5, KIAA1191, PIGY, LENG1, GEN1, PRMT5, SGPP1, ANAPC16, EARS2, UBA52, PUS1, SNX19, IRF8, OST4, MYBBP1A, TMEM126A, MRPL20, RAD9B, DPH7, MARCHF5, MTMR9, DAPP1, SCO1, MED23,
ZNF850, POLR1H, NUSAP1, MAD1L1, CDC73, PDCD6IP, CCNYL1, STX18-AS1, CDK12, PET117, LYSMD3, ZWILCH, TMEM42, VPS13D, GLG1, ARPP19, EXOC5, DCTN6, MIR564, STAT2, MRPS7, STX16, CUEDC1, GCC2, ABTB2,
UBE2T, FYB1, TMEM41A, SEC61G, EXO5, FABP5P3, RAD51C, NAT10, MRPS24, PDE12, HNRNPU, MRPL22, SLC37A2, CRTC1, FAM120B, ACKR3, CLNS1A, PARL, FRAT2, NMT1, RPL35, ARL16, TIFA, GADD45G, TSTD1,
GRPEL1, UBE2Z, RPL22, MED15, GGCX, TAF11, EMC9, ZNF148, MED9, COA5, P2RY10, DNAJC30, THAP9, VRK1, TDG, MRPS23, TYSND1, SNHG1, OSBPL8, NMD3, CILK1, TCERG1, TMEM120A, ERCC3, RAD54L,
EIF3E, ALDOC, RPS7, POLH, COQ10B, VTA1, ACSL3, SEMA7A, RPL30, WWTR1-AS1, CYCS, TRIM25, RPS6KB2, CDC20, KIF11, CRK, THADA, H2BC10, PPIB, LYN, TRAPPC4, ERCC1, DRG1, UBE2D1, PLPBP,
RPL37, LGR4, NOL10, CD81, HEATR5A, MYL6B, CYC1, UTP23, ZCCHC7, BBS4, DDX51, SGF29, ORAI1, ARRDC2, SWT1, SYF2, SNORA57, DENR, DCP2, TMEM101, PER1, TEX10, CDKN2AIP, NHERF1, RPS19BP1,
TYW2, NDC80, TSFM, SLC25A6, TRIP4, DLGAP5, MRPL3, COG8, GTF2B, NT5C, MIS18A, FYRD1, INTS6L, SYS1-DBNDD2, KANSL2, TIMM17A, TPD52L2, YJU2, UMPS, KIF9, NDUFAF4, SEMA6A, DDX41, R3HCC1, VPS33B,
EXD3, STAT1, RIF1, CTNNB1, OSCP1, ZBTB4, TDP2, INTS13, RABGGTB, NEURL2, CRLS1, ARFRP1, TACO1, ZKSCAN8, PEX12, CENPL, PIGL, BFAR, VPS37B, NSRP1, HMGXB4, COPS2, TRMT10C, PRPF18, RBM28,
FKBP2, ALKBH2, CCAR1, RCHY1, MRPL50, PSMD5, HEMK1, MED21, PILRB, BTBD10, ATE1, AAGAB, BORCS5, COX6B1, UGGT1, NSMCE1, FBXW9, TTPAL, MIR181A2HG, TUBGCP3, VPS36, SNU13, GPAM, MIPEP, IKZF3,
ZNF791, TERF2IP, NADK2, RPS23, ERICH1, CRLF2, HEATR1, DDX19A, NUBP1, ANKRD40, HIC1, RFC5, NXF1, GNAI2, SMU1, NLE1, CDCA5, PRORSD1P, ZC3H3, APPL2, ZNF26, NCK1, KLHDC1, FASTKD5, TRIM24,
TTLL6, TRMT6, NAF1, COMMD2, MIR3928, MRPS15, ATP1A1, EPHB1, PRDX2, ZNF527, ZNF585B, FIGNL1, BCAS4, RHOT2, NOSIP, CYP4V2, SNRNP70, PKIG, SUMF2, CD69, BCLAF1, ZBTB40, ZNF160, TRIM59, STK11IP,
ZC3H13
